Organism: Mus musculus
Source: Gene Ontology annotations
Aspect: biological process
Evidence codes: IBA biological aspect of ancestor; IEA electronic annotation; IMP mutant phenotype; ISO sequence orthology; ISS sequence or structural similarity

Genes annotated directly (10):
- Abcg2 (ATP binding cassette subfamily G member 2 (Junior blood group)): acts upstream of or within, IMP (has input indoxyl sulfate) PMID:30042379
- Arl1 (ADP-ribosylation factor-like 1): involved in, ISS; IEA; ISO
- As3mt (arsenite methyltransferase): involved in, ISS; IBA; ISO; IEA
- Cyp1a1 (cytochrome P450, family 1, subfamily a, polypeptide 1): acts upstream of or within, IMP PMID:17166882 | involved in, IBA
- Cyp1a2 (cytochrome P450, family 1, subfamily a, polypeptide 2): acts upstream of or within, IMP PMID:17166882 | involved in, IBA
- Cyp1b1 (cytochrome P450, family 1, subfamily b, polypeptide 1): acts upstream of or within, IMP (occurs in fibroblast) PMID:10051580; IMP PMID:17166882 | involved in, IBA
- Fmo1 (flavin containing monooxygenase 1): involved in, IEA; ISO
- Fmo2 (flavin containing monooxygenase 2): involved in, IEA; ISO
- Hemk2 (HemK methyltransferase 2, ETF1 glutamine and histone H4 lysine): involved in, ISS; IEA; ISO
- Pam (peptidylglycine alpha-amidating monooxygenase): involved in, ISO

Further genes annotated to more specific terms (5):
Gsta3, Nfe2l2, Cyp2w1, Akr7a5, Prkce

GO term: toxin metabolic process
The chemical reactions and pathways involving a toxin, a poisonous compound (typically a protein) that is produced by cells or organisms and that can cause disease when introduced into the body or tissues of an organism.
Identifier: GO:0009404
Synonyms: toxin metabolism
Parent terms: is a secondary metabolic process
Child terms with annotated genes: toxin biosynthetic process (1); toxin catabolic process (4); insecticide metabolic process (1); mycotoxin metabolic process (4)
